ribosome biogenesis (GO:0042254)
Caenorhabditis elegans, WormEnrichr library Coexpression Predicted GO Biological Process 2018

Set type: genes predicted for the term from their co-expression with genes already linked to it

Genes (200):
aak-1, aars-1, abcf-3, adss-1, alkb-8, atad-3, atl-1, B0024.11, bop-1, byn-1, C16A3.6, C17G10.1, C25G4.2, C43E11.9, cars-1, catp-6, cdk-11.1, ciao-1, clk-2, cox-15, cps-6, cra-1, daf-31, dars-1, ddb-1,
ddl-3, dis-3, dkc-1, dnj-10, dog-1, drh-3, drr-2, E02H1.1, ears-1, eat-3, egl-45, ego-1, eif-3.B, elpc-1, elpc-3, erfa-1, exos-9, F46B6.6, F46F11.1, F52C12.2, F52C12.6, F52C6.3, F55F8.3, fars-1, fars-3,
fbf-2, figl-1, fzo-1, gcn-1, gfm-1, gldi-1, gmps-1, gop-1, gtf-2H4, H06I04.3, him-1, hmgs-1, hpo-29, hsp-90, htp-3, iars-1, iars-2, ife-1, ife-5, ints-2, jmjd-1.2, K02F3.12, K05C4.5, K10C3.5, K12H4.3,
lars-1, lars-2, lpd-6, lpd-7, mac-1, map-2, mars-1, mcat-1, met-2, mlst-8, mog-7, mppb-1, mrpl-24, mrpl-39, mrpl-47, mrps-15, mrps-18B, mrps-9, msh-5, msh-6, mtm-1, mtr-4, mtrf-1L, mtss-1, mut-14,
mut-7, nars-1, nath-10, nobh-1, nog-1, nol-10, nol-14, nol-16, nol-53, nol-6, npp-6, nrde-1, nrde-2, nst-1, nsun-1, nsun-2, nsun-5, nubp-1, nud-1, ocrl-1, oxy-4, parg-1, parn-1, pars-1, phka-1,
polq-1, prde-1, prdx-6, pro-1, pro-2, puf-12, pus-1, qars-1, R05D3.12, R74.7, rad-50, rbd-1, rde-1, rha-2, riok-2, rpc-25, rpl-10L, rpl-11.1, rpl-13A, rpl-14, rpl-15, rpl-22, rpl-31, rpl-35, rpl-6,
rpom-1, rps-10, rps-14, rps-15, rps-16, rps-19, rps-3, rps-5, rrf-3, rrp-1, rrsr-1, rsl-24D1, rtel-1, sart-3, scpl-4, set-29, smc-4, smg-3, smg-8, smgl-1, spd-1, T22D1.3, T22H9.1, T23D8.3, tag-151,
tars-1, thoc-2, timm-23, tin-44, toe-1, top-3A, tufm-1, tufm-2, ubh-4, vars-1, W09C5.1, wrn-1, Y41C4A.9, Y45F10D.7, Y48B6A.13, Y48C3A.20, Y52B11A.10, Y53C12B.1, Y53G8AR.8, Y54E10A.11, Y61A9LA.10, Y92H12BL.1, ZK1127.4, ZK1127.5, znfx-1
